NDUFA13 (Homo sapiens): relations recorded in curated interaction databases

NDUFA13 interacts with AAR2 (BioGRID) [PMID 28515276]; ABCE1 (BioGRID) [PMID 25659154]; ACAD9 (IntAct/BioGRID) [PMID 24344204, 28514442, 32877691, 33961781]; ACADVL (IntAct/BioGRID) [PMID 28514442, 33961781]; AFG3L2 (IntAct/BioGRID) [PMID 24344204]; AGR2 (BioGRID) [PMID 30575818]; AIFM1 (IntAct/BioGRID) [PMID 29568061]; APOO (BioGRID) [PMID 32877691]; ATP5PF (IntAct/BioGRID) [PMID 24344204]; ATP6V1D (IntAct/BioGRID) [PMID 28514442]; AURKAIP1 (IntAct/BioGRID) [PMID 29568061]; C15orf48 (BioGRID) [PMID 27499296]; CANX (IntAct/BioGRID) [PMID 29568061]; CCDC90B (BioGRID) [PMID 32877691]; CCNF (BioGRID) [PMID 36114006]; CFTR (IntAct) [PMID 36012204]; CLN6 (IntAct) [PMID 30177828]; CLPB (BioGRID) [PMID 33961781]; CLPP (BioGRID) [PMID 32628020]; COQ9 (BioGRID) [PMID 27499296]; COX14 (IntAct/BioGRID) [PMID 29568061]; COX4I1 (IntAct/BioGRID) [PMID 29568061]; CPT2 (IntAct/BioGRID) [PMID 28514442, 33961781]; CST1 (IntAct/BioGRID) [PMID 28514442, 33961781]; DIABLO (BioGRID) [PMID 32877691].
NDUFA13 interacts with DNAJC30 (BioGRID) [PMID 33961781]; DUSP1 (BioGRID) [PMID 27432908]; ECSIT (IntAct/BioGRID) [PMID 24344204, 28514442, 33961781]; EFTUD2 (BioGRID) [PMID 28515276]; EGLN3 (BioGRID) [PMID 26972000]; EPHA2 (IntAct/BioGRID) [PMID 26496610]; ERCC8 (BioGRID) [PMID 33961781]; ESR1 (IntAct/BioGRID) [PMID 31527615]; EXOSC6 (BIND/BioGRID/HPRD) [PMID 15231747]; FBXW7 (BioGRID) [PMID 33658012]; FFAR1 (BioGRID) [PMID 33961781]; GOLT1B (IntAct/BioGRID) [PMID 26496610]; GPR45 (BioGRID) [PMID 33961781]; HBZ (BioGRID) [PMID 33961781]; HSCB (IntAct/BioGRID) [PMID 28380382]; HSPB2 (IntAct/BioGRID) [PMID 26465331]; HSPD1 (IntAct/BioGRID) [PMID 29568061]; HTRA2 (IntAct/BioGRID) [PMID 17297443, 31617661]; HTT (IntAct) [PMID 17500595, 32814053]; HUWE1 (IntAct/BioGRID) [PMID 26496610]; IMMP1L (IntAct/BioGRID) [PMID 31617661]; KCNK1 (BioGRID) [PMID 33961781]; KRAS (IntAct/BioGRID) [PMID 27229929]; L3MBTL3 (IntAct/BioGRID) [PMID 26496610]; LIG4 (BioGRID) [PMID 22990118].
NDUFA13 interacts with LMBR1L (BioGRID) [PMID 31073040]; LNPEP (IntAct/BioGRID) [PMID 26496610]; LRRK2 (IntAct) [PMID 31046837]; MAPT (IntAct) [PMID 35063084]; MDH2 (BioGRID) [PMID 32877691]; METTL17 (BioGRID) [PMID 32877691]; MGST3 (IntAct) [PMID 29568061]; MOB3B (BioGRID) [PMID 37536630]; MRM1 (BioGRID) [PMID 29568061]; MRPL58 (IntAct/BioGRID) [PMID 20186120]; MT-ND1 (IntAct/BioGRID) [PMID 19688755, 33961781]; MT-ND4 (IntAct/BioGRID) [PMID 19688755, 28514442, 33961781]; MTMR12 (BioGRID) [PMID 27432908]; NDUFA1 (BioGRID) [PMID 33961781]; NDUFA10 (IntAct) [PMID 19688755]; NDUFA11 (IntAct) [PMID 19688755]; NDUFA12 (IntAct/BioGRID) [PMID 19688755, 24344204, 28514442, 33961781]; NDUFA2 (IntAct/BioGRID) [PMID 19688755, 33961781]; NDUFA3 (IntAct/BioGRID) [PMID 28514442, 33961781]; NDUFA4 (IntAct/BioGRID) [PMID 19688755, 27499296]; NDUFA5 (IntAct/BioGRID) [PMID 19688755, 24344204, 33961781]; NDUFA6 (IntAct/BioGRID) [PMID 12611891, 19688755, 33961781]; NDUFA7 (IntAct/BioGRID) [PMID 19688755, 28514442, 33961781]; NDUFA8 (IntAct/BioGRID) [PMID 19688755, 33961781]; NDUFA9 (IntAct/BioGRID) [PMID 19688755, 24344204, 33961781].
NDUFA13 interacts with NDUFAF1 (IntAct/BioGRID) [PMID 24344204, 28514442, 33961781]; NDUFAF3 (IntAct/BioGRID) [PMID 24344204, 33961781]; NDUFAF4 (IntAct/BioGRID) [PMID 24344204, 28514442, 33961781]; NDUFB1 (BioGRID) [PMID 33961781]; NDUFB10 (IntAct/BioGRID) [PMID 19688755, 33961781]; NDUFB11 (IntAct/BioGRID) [PMID 19688755, 33961781]; NDUFB3 (IntAct/BioGRID) [PMID 19688755, 24344204, 33961781]; NDUFB5 (IntAct/BioGRID) [PMID 19688755, 28514442, 33961781]; NDUFB6 (BioGRID) [PMID 22939629]; NDUFB7 (IntAct) [PMID 19688755]; NDUFB8 (IntAct) [PMID 19688755]; NDUFB9 (IntAct/BioGRID) [PMID 19688755, 33961781]; NDUFC2 (IntAct/BioGRID) [PMID 19688755, 24344204, 28514442, 33961781]; NDUFS1 (IntAct/BioGRID) [PMID 19688755, 24344204]; NDUFS2 (IntAct/BioGRID) [PMID 19688755, 24344204, 33961781]; NDUFS3 (IntAct/BioGRID) [PMID 19688755, 24344204, 27499296, 33961781]; NDUFS4 (IntAct/BioGRID) [PMID 19688755, 24344204, 28514442, 33961781]; NDUFS5 (IntAct/BioGRID) [PMID 19688755, 24344204, 33961781]; NDUFS6 (IntAct/BioGRID) [PMID 19688755, 28514442, 33961781]; NDUFS7 (IntAct/BioGRID) [PMID 19688755, 24344204, 28514442, 33961781]; NDUFS8 (IntAct/BioGRID) [PMID 19688755, 28514442, 33961781]; NDUFV1 (IntAct/BioGRID) [PMID 19688755, 24344204, 33961781]; NDUFV2 (IntAct/BioGRID) [PMID 19688755, 24344204]; NDUFV3 (IntAct/BioGRID) [PMID 19688755, 28514442, 33961781]; NOD2 (IntAct) [PMID 15753091].
NDUFA13 interacts with NR2C2 (BioGRID) [PMID 30463901]; PARL (IntAct/BioGRID) [PMID 31617661]; PJA2 (BioGRID) [PMID 35918402]; PRC1 (BioGRID) [PMID 31586073]; PYCARD (BioGRID) [PMID 33961781]; RAB6A (IntAct) [PMID 26496610]; RHOA (BioGRID) [PMID 31871319]; RIGI (BioGRID) [PMID 32513696]; RTEL1 (BioGRID) [PMID 26496610]; SCLT1 (IntAct/BioGRID) [PMID 26638075]; SFXN1 (IntAct/BioGRID) [PMID 29568061, 34079125]; SLC22A12 (IntAct/BioGRID) [PMID 24344204]; SLC22A20P (IntAct/BioGRID) [PMID 24344204]; SLC25A10 (BioGRID) [PMID 22939629]; SLC25A12 (BioGRID) [PMID 32877691]; SLC25A6 (IntAct/BioGRID) [PMID 24344204]; SPRTN (BioGRID) [PMID 33567341]; STAT3 (BIND/BioGRID/HPRD) [PMID 12628925, 12867595, 14498832]; TAGLN (IntAct) [PMID 32774160]; TIMM23 (IntAct/BioGRID) [PMID 24344204]; TIMMDC1 (IntAct/BioGRID) [PMID 24344204, 33961781]; TMEM126B (IntAct/BioGRID) [PMID 24344204, 28514442, 33961781]; TMOD1 (BioGRID) [PMID 33961781]; TPT1 (BioGRID) [PMID 28846114]; TRIM25 (BioGRID) [PMID 29117863].
NDUFA13 interacts with TRIM67 (BioGRID) [PMID 36215168]; TRMT61B (IntAct/BioGRID) [PMID 29568061]; TSG101 (IntAct) [PMID 19549727]; TXNRD2 (IntAct/BioGRID) [PMID 24344204]; UBC (BioGRID) [PMID 16196087]; UBE3A (BioGRID) [PMID 21765936]; UQCC1 (IntAct/BioGRID) [PMID 28514442]; UQCRFS1 (IntAct/BioGRID) [PMID 24344204]; VAPA (IntAct/BioGRID) [PMID 26496610]; VCP (BioGRID) [PMID 29540532]; XRN1 (BIND/IntAct/BioGRID/HPRD) [PMID 15231747]; YME1L1 (IntAct/BioGRID) [PMID 24344204]; ZRANB1 (BioGRID) [PMID 35944360].
NDUFA13 is affected by FAD (IntAct) [PMID 14681455, 16756485, 16828051, 24344204, 30030361]; FMN(3-) (IntAct) [PMID 14681455, 16756485, 16828051, 24344204, 30030361]; Fe2S2 iron-sulfur cluster (IntAct) [PMID 14681455, 16756485, 16828051, 24344204, 30030361]; Fe4S4 iron-sulfur cluster (IntAct) [PMID 14681455, 16756485, 16828051, 24344204, 30030361]; iron-sulfur cluster (IntAct) [PMID 14681455, 16756485, 16828051, 24344204, 30030361].
NDUFA13 is in a complex with MT-ND1 (IntAct/CORUM) [PMID 12611891, 14681455, 16756485, 16828051, 24344204, 30030361]; MT-ND2 (IntAct/CORUM) [PMID 12611891, 14681455, 16756485, 16828051, 24344204, 30030361]; MT-ND3 (IntAct/CORUM) [PMID 12611891, 14681455, 16756485, 16828051, 24344204, 30030361]; MT-ND4 (IntAct) [PMID 14681455, 16756485, 16828051, 24344204, 30030361]; MT-ND4L (IntAct/CORUM) [PMID 12611891, 14681455, 16756485, 16828051, 24344204, 30030361]; MT-ND5 (IntAct/CORUM) [PMID 12611891, 14681455, 16756485, 16828051, 24344204, 30030361]; MT-ND6 (IntAct/CORUM) [PMID 12611891, 14681455, 16756485, 16828051, 24344204, 30030361]; NDUFA1 (IntAct/CORUM) [PMID 12611891, 14681455, 16756485, 16828051, 24344204, 30030361]; NDUFA10 (IntAct/CORUM) [PMID 12611891, 14681455, 16756485, 16828051, 24344204, 30030361]; NDUFA11 (IntAct/CORUM) [PMID 12611891, 14681455, 15317750, 16756485, 16828051, 24344204 and 1 more]; NDUFA12 (IntAct/CORUM) [PMID 12611891, 14681455, 15317750, 16756485, 16828051, 24344204 and 1 more]; NDUFA2 (IntAct/CORUM) [PMID 12611891, 14681455, 15317750, 16756485, 16828051, 24344204 and 1 more]; NDUFA3 (IntAct/CORUM) [PMID 12611891, 14681455, 16756485, 16828051, 24344204, 30030361]; NDUFA4 (CORUM) [PMID 12611891]; NDUFA5 (IntAct/CORUM) [PMID 12611891, 14681455, 15317750, 16756485, 16828051, 24344204 and 1 more]; NDUFA6 (IntAct/CORUM) [PMID 12611891, 14681455, 16756485, 16828051, 24344204, 30030361]; NDUFA7 (IntAct/CORUM) [PMID 12611891, 14681455, 15317750, 16756485, 16828051, 24344204 and 1 more]; NDUFA8 (IntAct/CORUM) [PMID 12611891, 14681455, 16756485, 16828051, 24344204, 30030361]; NDUFA9 (IntAct/CORUM) [PMID 12611891, 14681455, 16756485, 16828051, 24344204, 30030361]; NDUFAB1 (IntAct/CORUM) [PMID 12611891, 14681455, 16756485, 16828051, 24344204, 30030361]; NDUFB1 (IntAct/CORUM) [PMID 12611891, 14681455, 16756485, 16828051, 24344204, 30030361]; NDUFB10 (IntAct/CORUM) [PMID 12611891, 14681455, 16756485, 16828051, 24344204, 30030361]; NDUFB11 (IntAct/CORUM) [PMID 12611891, 14681455, 16756485, 16828051, 24344204, 30030361]; NDUFB2 (IntAct/CORUM) [PMID 12611891, 14681455, 16756485, 16828051, 24344204, 30030361]; NDUFB3 (IntAct/CORUM) [PMID 12611891, 14681455, 16756485, 16828051, 24344204, 30030361].
NDUFA13 is in a complex with NDUFB4 (IntAct/CORUM) [PMID 12611891, 14681455, 16756485, 16828051, 24344204, 30030361]; NDUFB5 (IntAct/CORUM) [PMID 12611891, 14681455, 16756485, 16828051, 24344204, 30030361]; NDUFB6 (IntAct/CORUM) [PMID 12611891, 14681455, 16756485, 16828051, 24344204, 30030361]; NDUFB7 (IntAct/CORUM) [PMID 12611891, 14681455, 16756485, 16828051, 24344204, 30030361]; NDUFB8 (IntAct/CORUM) [PMID 12611891, 14681455, 16756485, 16828051, 24344204, 30030361]; NDUFB9 (IntAct/CORUM) [PMID 12611891, 14681455, 16756485, 16828051, 24344204, 30030361]; NDUFC1 (IntAct/CORUM) [PMID 12611891, 14681455, 16756485, 16828051, 24344204, 30030361]; NDUFC2 (IntAct/CORUM) [PMID 12611891, 14681455, 16756485, 16828051, 24344204, 30030361]; NDUFS1 (IntAct/CORUM) [PMID 12611891, 14681455, 15317750, 16756485, 16828051, 24344204 and 1 more]; NDUFS2 (IntAct/CORUM) [PMID 12611891, 14681455, 15317750, 16756485, 16828051, 24344204 and 1 more]; NDUFS3 (IntAct/CORUM) [PMID 12611891, 14681455, 15317750, 16756485, 16828051, 24344204 and 1 more]; NDUFS4 (IntAct/CORUM) [PMID 12611891, 14681455, 15317750, 16756485, 16828051, 24344204 and 1 more]; NDUFS5 (IntAct/CORUM) [PMID 12611891, 14681455, 16756485, 16828051, 24344204, 30030361]; NDUFS6 (IntAct/CORUM) [PMID 12611891, 14681455, 15317750, 16756485, 16828051, 24344204 and 1 more]; NDUFS7 (IntAct/CORUM) [PMID 12611891, 14681455, 15317750, 16756485, 16828051, 24344204 and 1 more]; NDUFS8 (IntAct/CORUM) [PMID 12611891, 14681455, 15317750, 16756485, 16828051, 24344204 and 1 more]; NDUFV1 (IntAct/CORUM) [PMID 12611891, 14681455, 15317750, 16756485, 16828051, 24344204 and 1 more]; NDUFV2 (IntAct/CORUM) [PMID 12611891, 14681455, 15317750, 16756485, 16828051, 24344204 and 1 more]; NDUFV3 (IntAct/CORUM) [PMID 12611891, 14681455, 15317750, 16756485, 16828051, 24344204 and 1 more].